Organism: Homo sapiens
Source: CellMarker 2.0
Tissue: Thymus
Condition: normal

Marker genes (9):
- PRDM1 (PR/SET domain 1): experiment (PMID 32079746)
- IKZF2 (IKAROS family zinc finger 2): experiment (PMID 31685531)
- CTLA4 (cytotoxic T-lymphocyte associated protein 4): experiment (PMID 32079746)
- FOXP3 (forkhead box P3): experiment (PMID 32079746)
- PTGIR (prostaglandin I2 receptor): experiment (PMID 32079746)
- IKZF4 (IKAROS family zinc finger 4): experiment (PMID 32079746)
- MIR155HG (MIR155 host gene): experiment (PMID 32079746)
- GNG8 (G protein subunit gamma 8): experiment (PMID 32079746)
- PLN (phospholamban): experiment (PMID 32079746)

Cell type: Regulatory T(Treg) cell, Thymus
Cell Ontology: CL:0000815
Papers: Developmental and cellular age direct conversion of CD4+ T cells into RORγ+ or Helios+ colon Treg cells. The Journal of experimental medicine 2019 (PMID 31685531) | A cell atlas of human thymic development defines T cell repertoire formation. Science (New York, N.Y.) 2020 (PMID 32079746)
